# negative regulation of protein ubiquitination

Organism: Caenorhabditis elegans
Source: Gene Ontology annotations
Aspect: biological process
Evidence codes: IBA biological aspect of ancestor

Any process that stops, prevents, or reduces the frequency, rate or extent of the addition of ubiquitin groups to a protein.

Genes annotated directly (1):
- ubxn-1 (UBX domain-containing protein 1): involved in, IBA

Identifier: GO:0031397
Synonyms: down regulation of protein ubiquitination; down-regulation of protein ubiquitination; downregulation of protein ubiquitination
Parent terms: is a regulation of protein ubiquitination; is a negative regulation of protein modification by small protein conjugation or removal
Regulates: negatively regulates protein ubiquitination
